Rift Valley fever virus: curated Gene Ontology annotations
Source: UniProt-GOA
Evidence codes: EXP inferred from experiment; IDA direct assay; IPI physical interaction; ISS sequence or structural similarity

protein complex oligomerization (biological process, GO:0051259)
- N (Nucleoprotein): involved in, IDA PMID:16140773

viral transcription (biological process, GO:0019083)
- N: involved in, IDA PMID:7769655
- L (Polymerase): involved in, IDA PMID:7769655

identical protein binding (molecular function, GO:0042802)
- N: enables, IPI with UniProtKB:D3K5I7 PMID:20547879; enables, IPI with UniProtKB:D3K5I7 PMID:23129612

host cell Golgi apparatus (cellular component, GO:0044177)
- N: located in, ISS
- A2SZS3 (RNA-directed RNA polymerase L): located in, ISS

host cell Golgi membrane (cellular component, GO:0044178)
- GP (Envelopment polyprotein): located in, ISS

host cell cytoplasm (cellular component, GO:0030430)
- N: located in, EXP PMID:34960686

host cell endoplasmic reticulum (cellular component, GO:0044165)
- A2SZS3: located in, ISS

host cell endoplasmic reticulum membrane (cellular component, GO:0044167)
- GP: located in, ISS

host cell endoplasmic reticulum-Golgi intermediate compartment (cellular component, GO:0044172)
- N: located in, ISS
- A2SZS3: located in, ISS

host cell mitochondrial outer membrane (cellular component, GO:0044193)
- GP: located in, ISS

host cell nucleus (cellular component, GO:0042025)
- N: located in, EXP PMID:34960686

virion membrane (cellular component, GO:0055036)
- GP: located in, ISS
